NONMMUG002823
Mus musculus, miEAA, NPInter mature

microRNAs (10):
- mmu-miR-128-3p
- mmu-miR-140-5p
- mmu-miR-186-5p
- mmu-miR-346-5p
- mmu-miR-488-3p
- mmu-miR-6539
- mmu-miR-682
- mmu-miR-7a-5p
- mmu-miR-7b-5p
- mmu-miR-876-5p
